Pathway: estradiol biosynthetic pathway
Species: Homo sapiens
Database: Rat Genome Database Pathway Ontology annotations
Description: Those metabolic reactions involved in the synthesis of estradiol, the major C18 steroid hormone. The term generally refers to the 17 beta isomer, the most potent form of estrogen.
Identifier: PW:0000781
Parent terms: is a C18-steroid hormone biosynthetic pathway
Evidence codes: ISO sequence orthology; TAS traceable author statement

Genes annotated directly (15):
- FDX1 (ferredoxin 1): TAS PMID:18821018
- CYP19A1 (cytochrome P450 family 19 subfamily A member 1): TAS PMID:18821018
- HSD17B2 (hydroxysteroid 17-beta dehydrogenase 2): TAS PMID:15583024
- HSD3B1 (hydroxy-delta-5-steroid dehydrogenase, 3 beta- and steroid delta-isomerase 1): TAS PMID:15583024
- SULT2A1 (sulfotransferase family 2A member 1): TAS PMID:18821018
- STS (steroid sulfatase): TAS PMID:21693170
- CYP11A1 (cytochrome P450 family 11 subfamily A member 1): TAS PMID:17926129
- HSD17B3 (hydroxysteroid 17-beta dehydrogenase 3): TAS PMID:18821018
- STAR (steroidogenic acute regulatory protein): TAS PMID:18821018
- HSD3B2 (hydroxy-delta-5-steroid dehydrogenase, 3 beta- and steroid delta-isomerase 2): TAS PMID:15583024
- SULT1E1 (sulfotransferase family 1E member 1): TAS PMID:21693170
- HSD17B1 (hydroxysteroid 17-beta dehydrogenase 1): TAS PMID:18821018; ISO PMID:15583024
- FDXR (ferredoxin reductase): TAS PMID:18821018
- CYP17A1 (cytochrome P450 family 17 subfamily A member 1): TAS PMID:17926129
- POR (cytochrome p450 oxidoreductase): TAS PMID:17926129
